Organism: Rattus norvegicus
Source: DrugCentral

Targets (4):
- Htr1b (5-hydroxytryptamine receptor 1B): pKi 4.906; gpcr
- Ar (androgen receptor): pKi 5.112; transcription factor
- Adra1a (adrenoceptor alpha 1A): pIC50 4.58; gpcr
- Htr1a (5-hydroxytryptamine receptor 1A): pIC50 4.75; gpcr

Compound: clotrimazole
